Transcription factor: HB40 (AT4G36740) (part 3 of 6)
Species: Arabidopsis thaliana
Database: AGRIS AtRegNet

DAP-seq targets, PMID 27203113, continued:
AT3G02910, AT3G02960, AT3G03000, AT3G03080, AT3G03150, AT3G03170, AT3G03230, AT3G03270, AT3G03272, AT3G03280, AT3G03290, AT3G03330, AT3G03341, AT3G03440, AT3G03456, AT3G03550, AT3G03610, AT3G03620, AT3G03670, AT3G03680, AT3G03700, AT3G03730, AT3G03773, AT3G03776, AT3G03828,
AT3G03852, AT3G03855, AT3G03870, AT3G03880, AT3G03930, AT3G03940, AT3G03970, AT3G04010, AT3G04020, AT3G04050, AT3G04130, AT3G04140, AT3G04150, AT3G04170, AT3G04250, AT3G04270, AT3G04300, AT3G04330, AT3G04350, AT3G04390, AT3G04470, AT3G04490, AT3G04500, AT3G04525, AT3G04540,
AT3G04560, AT3G04721, AT3G04732, AT3G04760, AT3G04850, AT3G04903, AT3G04920, AT3G04990, AT3G05050, AT3G05110, AT3G05150, AT3G05155, AT3G05160, AT3G05165, AT3G05170, AT3G05220, AT3G05280, AT3G05410, AT3G05440, AT3G05450, AT3G05525, AT3G05545, AT3G05640, AT3G05685, AT3G05725,
AT3G05730, AT3G05770, AT3G05810, AT3G05830, AT3G05835, AT3G05858, AT3G05860, AT3G05905, AT3G05920, AT3G05936, AT3G05950, AT3G05980, AT3G05990, AT3G06000, AT3G06019, AT3G06070, AT3G06090, AT3G06125, AT3G06130, AT3G06142, AT3G06145, AT3G06150, AT3G06160, AT3G06180, AT3G06210,
AT3G06310, AT3G06330, AT3G06433, AT3G06450, AT3G06480, AT3G06530, AT3G06545, AT3G06570, AT3G06590, AT3G06600, AT3G06620, AT3G06640, AT3G06660, AT3G06670, AT3G06760, AT3G06770, AT3G06840, AT3G06920, AT3G06962, AT3G06990, AT3G07000, AT3G07010, AT3G07115, AT3G07150, AT3G07195,
AT3G07215, AT3G07250, AT3G07260, AT3G07270, AT3G07290, AT3G07310, AT3G07320, AT3G07340, AT3G07350, AT3G07380, AT3G07440, AT3G07460, AT3G07510, AT3G07540, AT3G07550, AT3G07570, AT3G07600, AT3G07660, AT3G07670, AT3G07720, AT3G07730, AT3G07760, AT3G07840, AT3G07850, AT3G07870,
AT3G07900, AT3G07950, AT3G08020, AT3G08030, AT3G08490, AT3G08530, AT3G08610, AT3G08650, AT3G08670, AT3G08762, AT3G08820, AT3G08840, AT3G08930, AT3G08947, AT3G08960, AT3G08980, AT3G09000, AT3G09010, AT3G09020, AT3G09040, AT3G09085, AT3G09160, AT3G09280, AT3G09310, AT3G09320,
AT3G09375, AT3G09505, AT3G09510, AT3G09680, AT3G09735, AT3G09800, AT3G09830, AT3G09950, AT3G09960, AT3G09975, AT3G09980, AT3G10015, AT3G10040, AT3G10090, AT3G10180, AT3G10190, AT3G10195, AT3G10260, AT3G10310, AT3G10320, AT3G10330, AT3G10460, AT3G10470, AT3G10510, AT3G10526,
AT3G10530, AT3G10580, AT3G10595, AT3G10610, AT3G10760, AT3G10770, AT3G10815, AT3G10880, AT3G10900, AT3G10910, AT3G10912, AT3G10930, AT3G10974, AT3G10980, AT3G11060, AT3G11110, AT3G11120, AT3G11130, AT3G11150, AT3G11180, AT3G11210, AT3G11230, AT3G11250, AT3G11280, AT3G11402,
AT3G11405, AT3G11415, AT3G11530, AT3G11560, AT3G11580, AT3G11590, AT3G11600, AT3G11640, AT3G11673, AT3G11680, AT3G11690, AT3G11740, AT3G11773, AT3G11800, AT3G11830, AT3G11870, AT3G11920, AT3G11930, AT3G11990, AT3G12020, AT3G12170, AT3G12180, AT3G12340, AT3G12390, AT3G12440,
AT3G12510, AT3G12590, AT3G12640, AT3G12710, AT3G12730, AT3G12760, AT3G12830, AT3G12835, AT3G12840, AT3G12910, AT3G12915, AT3G12930, AT3G12965, AT3G12970, AT3G13000, AT3G13040, AT3G13062, AT3G13130, AT3G13140, AT3G13175, AT3G13225, AT3G13227, AT3G13250, AT3G13270, AT3G13275,
AT3G13277, AT3G13280, AT3G13310, AT3G13340, AT3G13350, AT3G13370, AT3G13430, AT3G13440, AT3G13480, AT3G13500, AT3G13510, AT3G13560, AT3G13580, AT3G13590, AT3G13594, AT3G13610, AT3G13624, AT3G13650, AT3G13660, AT3G13670, AT3G13672, AT3G13686, AT3G13740, AT3G13760, AT3G13770,
AT3G13820, AT3G13840, AT3G13857, AT3G13898, AT3G13900, AT3G13965, AT3G13980, AT3G13990, AT3G14025, AT3G14060, AT3G14067, AT3G14075, AT3G14120, AT3G14170, AT3G14200, AT3G14205, AT3G14220, AT3G14240, AT3G14260, AT3G14280, AT3G14320, AT3G14360, AT3G14380, AT3G14395, AT3G14431,
AT3G14460, AT3G14490, AT3G14520, AT3G14540, AT3G14560, AT3G14670, AT3G14710, AT3G14800, AT3G14820, AT3G14830, AT3G14840, AT3G14855, AT3G14870, AT3G14880, AT3G14920, AT3G15040, AT3G15080, AT3G15110, AT3G15111, AT3G15115, AT3G15140, AT3G15200, AT3G15240, AT3G15300, AT3G15330,
AT3G15350, AT3G15356, AT3G15358, AT3G15359, AT3G15380, AT3G15470, AT3G15480, AT3G15518, AT3G15534, AT3G15536, AT3G15570, AT3G15605, AT3G15610, AT3G15630, AT3G15650, AT3G15670, AT3G15680, AT3G15690, AT3G15700, AT3G15720, AT3G15750, AT3G15760, AT3G15770, AT3G15780, AT3G15810,
AT3G15870, AT3G15890, AT3G15940, AT3G15960, AT3G15970, AT3G15980, AT3G16020, AT3G16060, AT3G16070, AT3G16117, AT3G16160, AT3G16175, AT3G16180, AT3G16190, AT3G16280, AT3G16350, AT3G16370, AT3G16415, AT3G16432, AT3G16510, AT3G16530, AT3G16560, AT3G16590, AT3G16650, AT3G16660,
AT3G16670, AT3G16680, AT3G16700, AT3G16710, AT3G16780, AT3G16800, AT3G16820, AT3G16840, AT3G16850, AT3G16880, AT3G16930, AT3G16940, AT3G16970, AT3G17020, AT3G17030, AT3G17050, AT3G17060, AT3G17070, AT3G17080, AT3G17090, AT3G17100, AT3G17110, AT3G17130, AT3G17152, AT3G17155,
AT3G17160, AT3G17190, AT3G17225, AT3G17230, AT3G17261, AT3G17265, AT3G17340, AT3G17350, AT3G17365, AT3G17430, AT3G17500, AT3G17520, AT3G17550, AT3G17580, AT3G17740, AT3G17770, AT3G17830, AT3G17845, AT3G17850, AT3G18050, AT3G18060, AT3G18170, AT3G18215, AT3G18280, AT3G18282,
AT3G18300, AT3G18330, AT3G18360, AT3G18362, AT3G18410, AT3G18460, AT3G18470, AT3G18500, AT3G18560, AT3G18620, AT3G18640, AT3G18770, AT3G18773, AT3G18777, AT3G18779, AT3G18840, AT3G18860, AT3G18900, AT3G18930, AT3G18940, AT3G18950, AT3G18952, AT3G19000, AT3G19010, AT3G19025,
AT3G19030, AT3G19035, AT3G19070, AT3G19100, AT3G19200, AT3G19235, AT3G19274, AT3G19320, AT3G19340, AT3G19360, AT3G19370, AT3G19390, AT3G19400, AT3G19480, AT3G19515, AT3G19520, AT3G19540, AT3G19550, AT3G19595, AT3G19660, AT3G19680, AT3G19780, AT3G19800, AT3G19850, AT3G19895,
AT3G19940, AT3G19970, AT3G20010, AT3G20015, AT3G20030, AT3G20150, AT3G20260, AT3G20270, AT3G20280, AT3G20340, AT3G20350, AT3G20362, AT3G20380, AT3G20430, AT3G20450, AT3G20490, AT3G20557, AT3G20590, AT3G20610, AT3G20640, AT3G20650, AT3G20655, AT3G20730, AT3G20800, AT3G20820,
AT3G20885, AT3G20890, AT3G20978, AT3G21010, AT3G21020, AT3G21080, AT3G21100, AT3G21170, AT3G21210, AT3G21338, AT3G21340, AT3G21351, AT3G21400, AT3G21540, AT3G21600, AT3G21610, AT3G21620, AT3G21670, AT3G21680, AT3G21690, AT3G21710, AT3G21770, AT3G21791, AT3G21805, AT3G21910,
AT3G21933, AT3G21940, AT3G21950, AT3G21960, AT3G21965, AT3G21970, AT3G21985, AT3G21990, AT3G22072, AT3G22080, AT3G22100, AT3G22104, AT3G22133, AT3G22142, AT3G22150, AT3G22160, AT3G22180, AT3G22220, AT3G22240, AT3G22250, AT3G22260, AT3G22275, AT3G22340, AT3G22350, AT3G22410,
AT3G22415, AT3G22421, AT3G22430, AT3G22530, AT3G22540, AT3G22550, AT3G22560, AT3G22570, AT3G22600, AT3G22620, AT3G22690, AT3G22730, AT3G22750, AT3G22800, AT3G22810, AT3G22845, AT3G22870, AT3G22920, AT3G22961, AT3G22968, AT3G22970, AT3G22980, AT3G23040, AT3G23060, AT3G23085,
AT3G23090, AT3G23145, AT3G23160, AT3G23175, AT3G23180, AT3G23190, AT3G23200, AT3G23245, AT3G23255, AT3G23270, AT3G23300, AT3G23310, AT3G23360, AT3G23370, AT3G23550, AT3G23620, AT3G23633, AT3G23645, AT3G23650, AT3G23690, AT3G23750, AT3G23840, AT3G23850, AT3G23910, AT3G23930,
AT3G23940, AT3G24040, AT3G24060, AT3G24065, AT3G24100, AT3G24120, AT3G24130, AT3G24150, AT3G24180, AT3G24190, AT3G24200, AT3G24210, AT3G24216, AT3G24230, AT3G24240, AT3G24250, AT3G24390, AT3G24420, AT3G24450, AT3G24460, AT3G24465, AT3G24480, AT3G24490, AT3G24506, AT3G24510,
AT3G24513, AT3G24517, AT3G24518, AT3G24530, AT3G24535, AT3G24640, AT3G24670, AT3G24680, AT3G24690, AT3G24700, AT3G24740, AT3G24750, AT3G24780, AT3G24820, AT3G24929, AT3G25080, AT3G25120, AT3G25210, AT3G25221, AT3G25233, AT3G25290, AT3G25400, AT3G25430, AT3G25495, AT3G25590,
AT3G25600, AT3G25610, AT3G25630, AT3G25670, AT3G25680, AT3G25700, AT3G25715, AT3G25716, AT3G25720, AT3G25725, AT3G25790, AT3G25795, AT3G25805, AT3G25870, AT3G25880, AT3G25960, AT3G26010, AT3G26100, AT3G26110, AT3G26134, AT3G26140, AT3G26235, AT3G26240, AT3G26260, AT3G26265,
AT3G26340, AT3G26390, AT3G26440, AT3G26445, AT3G26450, AT3G26460, AT3G26470, AT3G26480, AT3G26486, AT3G26490, AT3G26511, AT3G26530, AT3G26539, AT3G26550, AT3G26561, AT3G26590, AT3G26605, AT3G26610, AT3G26612, AT3G26700, AT3G26720, AT3G26730, AT3G26742, AT3G26747, AT3G26782,
AT3G26800, AT3G26805, AT3G26820, AT3G26855, AT3G26860, AT3G26872, AT3G26880, AT3G26922, AT3G26950, AT3G26990, AT3G27030, AT3G27040, AT3G27050, AT3G27090, AT3G27100, AT3G27110, AT3G27180, AT3G27210, AT3G27230, AT3G27250, AT3G27270, AT3G27283, AT3G27360, AT3G27390, AT3G27400,
AT3G27450, AT3G27470, AT3G27473, AT3G27510, AT3G27520, AT3G27540, AT3G27590, AT3G27610, AT3G27640, AT3G27680, AT3G27770, AT3G27800, AT3G27809, AT3G27825, AT3G27883, AT3G27884, AT3G27895, AT3G27910, AT3G27950, AT3G27965, AT3G27970, AT3G27980, AT3G28005, AT3G28010, AT3G28020,
AT3G28040, AT3G28110, AT3G28140, AT3G28170, AT3G28190, AT3G28200, AT3G28220, AT3G28223, AT3G28230, AT3G28270, AT3G28280, AT3G28295, AT3G28321, AT3G28330, AT3G28350, AT3G28370, AT3G28400, AT3G28412, AT3G28420, AT3G28440, AT3G28480, AT3G28500, AT3G28520, AT3G28530, AT3G28540,
AT3G28560, AT3G28580, AT3G28590, AT3G28600, AT3G28610, AT3G28640, AT3G28680, AT3G28685, AT3G28690, AT3G28710, AT3G28715, AT3G28780, AT3G28790, AT3G28800, AT3G28820, AT3G28830, AT3G28850, AT3G28855, AT3G28915, AT3G28918, AT3G28923, AT3G28925, AT3G28940, AT3G28950, AT3G29033,
AT3G29034, AT3G29036, AT3G29040, AT3G29050, AT3G29070, AT3G29075, AT3G29077, AT3G29105, AT3G29110, AT3G29120, AT3G29140, AT3G29152, AT3G29170, AT3G29180, AT3G29185, AT3G29187, AT3G29210, AT3G29220, AT3G29225, AT3G29240, AT3G29252, AT3G29255, AT3G29260, AT3G29265, AT3G29300,
AT3G29330, AT3G29340, AT3G29410, AT3G29420, AT3G29430, AT3G29431, AT3G29460, AT3G29515, AT3G29560, AT3G29570, AT3G29572, AT3G29577, AT3G29618, AT3G29620, AT3G29630, AT3G29633, AT3G29634, AT3G29635, AT3G29636, AT3G29639, AT3G29647, AT3G29648, AT3G29690, AT3G29720, AT3G29762,
AT3G29764, AT3G29767, AT3G29768, AT3G29771, AT3G29773, AT3G29781, AT3G29785, AT3G29786, AT3G29790, AT3G29792, AT3G29800, AT3G29820, AT3G29830, AT3G29970, AT3G30122, AT3G30145, AT3G30147, AT3G30150, AT3G30160, AT3G30170, AT3G30183, AT3G30187, AT3G30190, AT3G30200, AT3G30211,
AT3G30214, AT3G30218, AT3G30220, AT3G30245, AT3G30250, AT3G30281, AT3G30300, AT3G30310, AT3G30320, AT3G30330, AT3G30335, AT3G30345, AT3G30360, AT3G30370, AT3G30380, AT3G30390, AT3G30391, AT3G30416, AT3G30418, AT3G30460, AT3G30510, AT3G30520, AT3G30540, AT3G30560, AT3G30570,
AT3G30580, AT3G30600, AT3G30685, AT3G30690, AT3G30705, AT3G30714, AT3G30715, AT3G30721, AT3G30724, AT3G30730, AT3G30740, AT3G30743, AT3G30745, AT3G30755, AT3G30760, AT3G30778, AT3G30790, AT3G30800, AT3G30803, AT3G30834, AT3G30836, AT3G30839, AT3G30841, AT3G30845, AT3G30847,
AT3G30849, AT3G30859, AT3G30867, AT3G30875, AT3G30885, AT3G31005, AT3G31023, AT3G31312, AT3G31317, AT3G31365, AT3G31367, AT3G31373, AT3G31425, AT3G31430, AT3G31450, AT3G31475, AT3G31904, AT3G31906, AT3G31908, AT3G31909, AT3G31930, AT3G31960, AT3G31970, AT3G31980, AT3G31990,
AT3G32021, AT3G32023, AT3G32029, AT3G32036, AT3G32040, AT3G32050, AT3G32052, AT3G32140, AT3G32150, AT3G32164, AT3G32180, AT3G32240, AT3G32305, AT3G32310, AT3G32383, AT3G32387, AT3G32389, AT3G32455, AT3G32904, AT3G32917, AT3G32925, AT3G32975, AT3G32980, AT3G33009, AT3G33011,
AT3G33030, AT3G33055, AT3G33058, AT3G33064, AT3G33103, AT3G33115, AT3G33163, AT3G33169, AT3G33528, AT3G33537, AT3G33565, AT3G33570, AT3G33575, AT3G33595, AT3G39935, AT3G40640, AT3G42100, AT3G42110, AT3G42140, AT3G42150, AT3G42155, AT3G42160, AT3G42190, AT3G42200, AT3G42206,
AT3G42220, AT3G42233, AT3G42245, AT3G42255, AT3G42310, AT3G42316, AT3G42320, AT3G42400, AT3G42410, AT3G42420, AT3G42433, AT3G42434, AT3G42440, AT3G42450, AT3G42460, AT3G42542, AT3G42545, AT3G42550, AT3G42557, AT3G42560, AT3G42570, AT3G42590, AT3G42600, AT3G42620, AT3G42626,
AT3G42646, AT3G42656, AT3G42690, AT3G42700, AT3G42710, AT3G42712, AT3G42714, AT3G42720, AT3G42791, AT3G42796, AT3G42798, AT3G42803, AT3G42806, AT3G42810, AT3G42830, AT3G42836, AT3G42837, AT3G42860, AT3G42870, AT3G42886, AT3G42900, AT3G42910, AT3G42922, AT3G42924, AT3G42980,
AT3G43005, AT3G43020, AT3G43050, AT3G43070, AT3G43080, AT3G43090, AT3G43110, AT3G43128, AT3G43146, AT3G43158, AT3G43170, AT3G43175, AT3G43180, AT3G43205, AT3G43220, AT3G43260, AT3G43270, AT3G43280, AT3G43310, AT3G43320, AT3G43330, AT3G43340, AT3G43352, AT3G43358, AT3G43359,
AT3G43360, AT3G43400, AT3G43402, AT3G43410, AT3G43425, AT3G43430, AT3G43432, AT3G43442, AT3G43485, AT3G43490, AT3G43520, AT3G43524, AT3G43526, AT3G43528, AT3G43540, AT3G43570, AT3G43572, AT3G43573, AT3G43575, AT3G43583, AT3G43586, AT3G43590, AT3G43620, AT3G43623, AT3G43657,
AT3G43660, AT3G43670, AT3G43710, AT3G43730, AT3G43740, AT3G43750, AT3G43820, AT3G43826, AT3G43828, AT3G43830, AT3G43832, AT3G43833, AT3G43840, AT3G43870, AT3G43880, AT3G43890, AT3G43910, AT3G43930, AT3G43960, AT3G43980, AT3G43990, AT3G44000, AT3G44005, AT3G44010, AT3G44050,
AT3G44070, AT3G44080, AT3G44090, AT3G44091, AT3G44117, AT3G44140, AT3G44160, AT3G44170, AT3G44175, AT3G44190, AT3G44205, AT3G44240, AT3G44245, AT3G44262, AT3G44274, AT3G44280, AT3G44325, AT3G44326, AT3G44370, AT3G44380, AT3G44440, AT3G44450, AT3G44510, AT3G44516, AT3G44590,
AT3G44610, AT3G44630, AT3G44640, AT3G44700, AT3G44710, AT3G44713, AT3G44718, AT3G44740, AT3G44757, AT3G44770, AT3G44780, AT3G44783, AT3G44793, AT3G44805, AT3G44810, AT3G44830, AT3G44870, AT3G44935, AT3G44940, AT3G44955, AT3G44960, AT3G44970, AT3G44980, AT3G45030, AT3G45070,
AT3G45080, AT3G45093, AT3G45110, AT3G45120, AT3G45180, AT3G45190, AT3G45200, AT3G45210, AT3G45230, AT3G45243, AT3G45245, AT3G45248, AT3G45252, AT3G45260, AT3G45275, AT3G45285, AT3G45330, AT3G45440, AT3G45480, AT3G45530, AT3G45540, AT3G45570, AT3G45577, AT3G45620, AT3G45630,
AT3G45638, AT3G45660, AT3G45680, AT3G45690, AT3G45700, AT3G45710, AT3G45770, AT3G45775, AT3G45790, AT3G45800, AT3G45810, AT3G45840, AT3G45850, AT3G45935, AT3G45955, AT3G45990, AT3G46080, AT3G46086, AT3G46110, AT3G46170, AT3G46186, AT3G46190, AT3G46206, AT3G46210, AT3G46260,
AT3G46270, AT3G46280, AT3G46300, AT3G46310, AT3G46320, AT3G46340, AT3G46345, AT3G46350, AT3G46360, AT3G46370, AT3G46380, AT3G46400, AT3G46410, AT3G46470, AT3G46482, AT3G46500, AT3G46570, AT3G46585, AT3G46600, AT3G46690, AT3G46700, AT3G46770, AT3G46800, AT3G46850, AT3G46860,
AT3G46890, AT3G46904, AT3G46910, AT3G46911, AT3G46920, AT3G46950, AT3G47010, AT3G47030, AT3G47040, AT3G47050, AT3G47080, AT3G47170, AT3G47190, AT3G47240, AT3G47280, AT3G47295, AT3G47341, AT3G47342, AT3G47370, AT3G47380, AT3G47400, AT3G47410, AT3G47530, AT3G47550, AT3G47560,
AT3G47610, AT3G47670, AT3G47840, AT3G47875, AT3G47920, AT3G47940, AT3G47965, AT3G47980, AT3G48030, AT3G48180, AT3G48185, AT3G48195, AT3G48209, AT3G48235, AT3G48237, AT3G48275, AT3G48346, AT3G48370, AT3G48380, AT3G48400, AT3G48420, AT3G48450, AT3G48460, AT3G48515, AT3G48540,
AT3G48550, AT3G48570, AT3G48600, AT3G48630, AT3G48640, AT3G48650, AT3G48660, AT3G48710, AT3G48745, AT3G48760, AT3G48770, AT3G48810, AT3G48860, AT3G48950, AT3G48970, AT3G49000, AT3G49040, AT3G49060, AT3G49115, AT3G49130, AT3G49160, AT3G49190, AT3G49200, AT3G49210, AT3G49220,
AT3G49230, AT3G49270, AT3G49300, AT3G49305, AT3G49307, AT3G49310, AT3G49320, AT3G49350, AT3G49520, AT3G49610, AT3G49630, AT3G49650, AT3G49765, AT3G49770, AT3G49800, AT3G49810, AT3G49830, AT3G49930, AT3G49960, AT3G49970, AT3G50020, AT3G50030, AT3G50040, AT3G50120, AT3G50123,
AT3G50130, AT3G50140, AT3G50150, AT3G50160, AT3G50190, AT3G50230, AT3G50280, AT3G50290, AT3G50300, AT3G50337, AT3G50340, AT3G50350, AT3G50505, AT3G50520, AT3G50560, AT3G50580, AT3G50610, AT3G50620, AT3G50640, AT3G50651, AT3G50665, AT3G50674, AT3G50680, AT3G50695, AT3G50720,
AT3G50764, AT3G50780, AT3G50800, AT3G50810, AT3G50840, AT3G50925, AT3G50940, AT3G50990, AT3G51000, AT3G51010, AT3G51020, AT3G51050, AT3G51057, AT3G51070, AT3G51130, AT3G51140, AT3G51150, AT3G51171, AT3G51190, AT3G51200, AT3G51290, AT3G51330, AT3G51360, AT3G51400, AT3G51410,
AT3G51500, AT3G51540, AT3G51580, AT3G51620, AT3G51642, AT3G51660, AT3G51670, AT3G51690, AT3G51710, AT3G51720, AT3G51750, AT3G51940, AT3G51950, AT3G51990, AT3G52003, AT3G52030, AT3G52050, AT3G52060, AT3G52250, AT3G52260, AT3G52302, AT3G52320, AT3G52330, AT3G52350, AT3G52360,
AT3G52440, AT3G52460, AT3G52480, AT3G52490, AT3G52500, AT3G52510, AT3G52520, AT3G52530, AT3G52535, AT3G52550, AT3G52561, AT3G52565, AT3G52610, AT3G52660, AT3G52680, AT3G52690, AT3G52700, AT3G52730, AT3G52740, AT3G52742, AT3G52765, AT3G52790, AT3G52800, AT3G52830, AT3G52860,
AT3G52870, AT3G52920, AT3G52955, AT3G53010, AT3G53080, AT3G53190, AT3G53235, AT3G53250, AT3G53360, AT3G53370, AT3G53400, AT3G53402, AT3G53490, AT3G53550, AT3G53600, AT3G53611, AT3G53668, AT3G53680, AT3G53690, AT3G53730, AT3G53740, AT3G53820, AT3G53830, AT3G53860, AT3G53870,
AT3G53890, AT3G53910, AT3G53930, AT3G53960, AT3G53965, AT3G53990, AT3G54000, AT3G54040, AT3G54070, AT3G54100, AT3G54130, AT3G54190, AT3G54240, AT3G54270, AT3G54290, AT3G54366, AT3G54400, AT3G54440, AT3G54450, AT3G54510, AT3G54530, AT3G54550, AT3G54570, AT3G54680, AT3G54740,
AT3G54760, AT3G54780, AT3G54790, AT3G54800, AT3G54802, AT3G54804, AT3G54830, AT3G54925, AT3G54930, AT3G54980, AT3G55060, AT3G55140, AT3G55230, AT3G55240, AT3G55290, AT3G55390, AT3G55420, AT3G55550, AT3G55566, AT3G55580, AT3G55590, AT3G55665, AT3G55670, AT3G55680, AT3G55700,
AT3G55710, AT3G55720, AT3G55810, AT3G55840, AT3G55930, AT3G55940, AT3G55960, AT3G56030, AT3G56060, AT3G56140, AT3G56200, AT3G56230, AT3G56260, AT3G56275, AT3G56280, AT3G56290, AT3G56340, AT3G56350, AT3G56360, AT3G56370, AT3G56390, AT3G56408, AT3G56480, AT3G56570, AT3G56590,
AT3G56600, AT3G56740, AT3G56750, AT3G56760, AT3G56770, AT3G56810, AT3G56880, AT3G56891, AT3G56900, AT3G56930, AT3G57000, AT3G57010, AT3G57030, AT3G57060, AT3G57070, AT3G57072, AT3G57120, AT3G57157, AT3G57160, AT3G57200, AT3G57210, AT3G57310, AT3G57320, AT3G57340, AT3G57380,
AT3G57400, AT3G57420, AT3G57450, AT3G57460, AT3G57500, AT3G57540, AT3G57570, AT3G57630, AT3G57680, AT3G57730, AT3G57790, AT3G57800, AT3G57810, AT3G57840, AT3G57900, AT3G57940, AT3G57950, AT3G58000, AT3G58020, AT3G58030, AT3G58060, AT3G58090, AT3G58130, AT3G58140, AT3G58165,
AT3G58193, AT3G58260, AT3G58320, AT3G58340, AT3G58380, AT3G58420, AT3G58430, AT3G58510, AT3G58640, AT3G58660, AT3G58700, AT3G58720, AT3G58730, AT3G58770, AT3G58960, AT3G59020, AT3G59110, AT3G59170, AT3G59210, AT3G59230, AT3G59240, AT3G59260, AT3G59310, AT3G59320, AT3G59330,
AT3G59340, AT3G59350, AT3G59370, AT3G59415, AT3G59540, AT3G59570, AT3G59580, AT3G59590, AT3G59650, AT3G59660, AT3G59680, AT3G59695, AT3G59710, AT3G59730, AT3G59765, AT3G59800, AT3G59845, AT3G59850, AT3G59890, AT3G59923, AT3G59940, AT3G59950, AT3G60080, AT3G60090, AT3G60110,
AT3G60200, AT3G60260, AT3G60318, AT3G60320, AT3G60340, AT3G60380, AT3G60470, AT3G60490, AT3G60510, AT3G60540, AT3G60560, AT3G60647, AT3G60660, AT3G60670, AT3G60680, AT3G60690, AT3G60710, AT3G60730, AT3G60790, AT3G60800, AT3G60810, AT3G60910, AT3G60957, AT3G60960, AT3G60972,
AT3G60990, AT3G61020, AT3G61160, AT3G61185, AT3G61198, AT3G61240, AT3G61270, AT3G61280, AT3G61290, AT3G61300, AT3G61330, AT3G61389, AT3G61410, AT3G61420, AT3G61480, AT3G61490, AT3G61500, AT3G61545, AT3G61610, AT3G61670, AT3G61680, AT3G61690, AT3G61700, AT3G61790, AT3G61810,
AT3G61820, AT3G61825, AT3G61826, AT3G61840, AT3G61870, AT3G61898, AT3G61900, AT3G61920, AT3G61950, AT3G61960, AT3G61980, AT3G62000, AT3G62040, AT3G62097, AT3G62110, AT3G62120, AT3G62140, AT3G62180, AT3G62200, AT3G62220, AT3G62260, AT3G62270, AT3G62280, AT3G62310, AT3G62336,
AT3G62370, AT3G62400, AT3G62490, AT3G62499, AT3G62510, AT3G62529, AT3G62550, AT3G62560, AT3G62570, AT3G62620, AT3G62630, AT3G62650, AT3G62780, AT3G62820, AT3G62860, AT3G62900, AT3G62907, AT3G62940, AT3G62950, AT3G62960, AT3G62970, AT3G62988, AT3G63020, AT3G63210, AT3G63233,
AT3G63240, AT3G63460, AT4G00070, AT4G00165, AT4G00170, AT4G00200, AT4G00225, AT4G00305, AT4G00315, AT4G00390, AT4G00420, AT4G00560, AT4G00651, AT4G00700, AT4G00755, AT4G00810, AT4G00840, AT4G00872, AT4G00880, AT4G00890, AT4G00905, AT4G00910, AT4G00940, AT4G00955, AT4G00990,
AT4G01090, AT4G01110, AT4G01130, AT4G01140, AT4G01150, AT4G01170, AT4G01260, AT4G01280, AT4G01330, AT4G01335, AT4G01350, AT4G01400, AT4G01410, AT4G01455, AT4G01460, AT4G01505, AT4G01516, AT4G01530, AT4G01533, AT4G01610, AT4G01650, AT4G01670, AT4G01671, AT4G01730, AT4G01740,
AT4G01860, AT4G01890, AT4G01920, AT4G01925, AT4G01960, AT4G01985, AT4G02005, AT4G02030, AT4G02055, AT4G02090, AT4G02100, AT4G02110, AT4G02170, AT4G02180, AT4G02230, AT4G02300, AT4G02325, AT4G02340, AT4G02410, AT4G02420, AT4G02480, AT4G02487, AT4G02489, AT4G02540, AT4G02555,
AT4G02580, AT4G02610, AT4G02620, AT4G02660, AT4G02715, AT4G02733, AT4G02740, AT4G02820, AT4G02830, AT4G02840, AT4G02850, AT4G02860, AT4G02880, AT4G02900, AT4G02910, AT4G02920, AT4G02930, AT4G03000, AT4G03010, AT4G03113, AT4G03285, AT4G03290, AT4G03305, AT4G03376, AT4G03380,
AT4G03420, AT4G03470, AT4G03500, AT4G03540, AT4G03565, AT4G03566, AT4G03570, AT4G03635, AT4G03660, AT4G03670, AT4G03680, AT4G03695, AT4G03728, AT4G03740, AT4G03745, AT4G03810, AT4G03813, AT4G03816, AT4G03820, AT4G03823, AT4G03824, AT4G03825, AT4G03827, AT4G03870, AT4G03873,
AT4G03876, AT4G03913, AT4G03914, AT4G03916, AT4G03923, AT4G03945, AT4G03950, AT4G04070, AT4G04077, AT4G04120, AT4G04130, AT4G04140, AT4G04150, AT4G04200, AT4G04255, AT4G04260, AT4G04276, AT4G04293, AT4G04296, AT4G04313, AT4G04316, AT4G04340, AT4G04360, AT4G04392, AT4G04426,
AT4G04460, AT4G04495, AT4G04520, AT4G04525, AT4G04545, AT4G04547, AT4G04580, AT4G04601, AT4G04630, AT4G04635, AT4G04693, AT4G04730, AT4G04745, AT4G04750, AT4G04760, AT4G04790, AT4G04880, AT4G04940, AT4G04953, AT4G04957, AT4G04985, AT4G04990, AT4G05070, AT4G05091, AT4G05150,
AT4G05160, AT4G05170, AT4G05240, AT4G05250, AT4G05270, AT4G05400, AT4G05430, AT4G05470, AT4G05475, AT4G05490, AT4G05497, AT4G05510, AT4G05550, AT4G05553, AT4G05581, AT4G05584, AT4G05585, AT4G05586, AT4G05590, AT4G05594, AT4G05620, AT4G05630, AT4G05632, AT4G06483, AT4G06498,
AT4G06521, AT4G06522, AT4G06524, AT4G06525, AT4G06528, AT4G06529, AT4G06538, AT4G06547, AT4G06549, AT4G06551, AT4G06553, AT4G06568, AT4G06570, AT4G06571, AT4G06572, AT4G06595, AT4G06599, AT4G06600, AT4G06612, AT4G06613, AT4G06616, AT4G06619, AT4G06629, AT4G06630, AT4G06632,
AT4G06637, AT4G06639, AT4G06646, AT4G06674, AT4G06676, AT4G06688, AT4G06692, AT4G06697, AT4G06700, AT4G06701, AT4G06744, AT4G06748, AT4G06750, AT4G07031, AT4G07324, AT4G07330, AT4G07339, AT4G07340, AT4G07390, AT4G07425, AT4G07430, AT4G07435, AT4G07470, AT4G07495, AT4G07496,
AT4G07510, AT4G07515, AT4G07580, AT4G07583, AT4G07662, AT4G07664, AT4G07696, AT4G07750, AT4G07770, AT4G07780, AT4G07786, AT4G07790, AT4G07795, AT4G07803, AT4G07810, AT4G07812, AT4G07820, AT4G07862, AT4G07869, AT4G07917, AT4G07935, AT4G07945, AT4G07950, AT4G07990, AT4G08022,
AT4G08028, AT4G08032, AT4G08035, AT4G08038, AT4G08039, AT4G08050, AT4G08056, AT4G08090, AT4G08091, AT4G08093, AT4G08094, AT4G08110, AT4G08134, AT4G08136, AT4G08145, AT4G08151, AT4G08160, AT4G08190, AT4G08200, AT4G08230, AT4G08240, AT4G08260, AT4G08262, AT4G08263, AT4G08264,
AT4G08267, AT4G08270, AT4G08275, AT4G08330, AT4G08336, AT4G08340, AT4G08345, AT4G08347, AT4G08351, AT4G08360, AT4G08406, AT4G08450, AT4G08455, AT4G08510, AT4G08520, AT4G08530, AT4G08540, AT4G08550, AT4G08570, AT4G08580, AT4G08593, AT4G08596, AT4G08610, AT4G08630, AT4G08650,
AT4G08652, AT4G08655, AT4G08680, AT4G08691, AT4G08692, AT4G08710, AT4G08720, AT4G08740, AT4G08780, AT4G08790, AT4G08820, AT4G08860, AT4G08867, AT4G08871, AT4G08872, AT4G08876, AT4G08878, AT4G08910, AT4G08945, AT4G08949, AT4G08953, AT4G08956, AT4G08960, AT4G08970, AT4G08995
